# siroheme biosynthetic process

Organism: Candidozyma auris
Source: Gene Ontology annotations
Aspect: biological process
Evidence codes: IEA electronic annotation

The chemical reactions and pathways resulting in the formation of siroheme, a tetrahydroporphyrin with adjacent, reduced pyrrole rings.

Genes annotated directly (2):
- CJI97_002076: acts upstream of or within, IEA
- CJI97_004689: acts upstream of or within, IEA

Identifier: GO:0019354
Synonyms: sirohaem biosynthesis; sirohaem biosynthetic process; siroheme anabolism; siroheme biosynthesis; siroheme formation; siroheme synthesis
Parent terms: is a heme biosynthetic process
